Organism: Homo sapiens
Source: Harmonizome dataset DGIdb Drug Targets 2026
Set type: drug
Association: protein-drug associations by data aggregation and curation
Measurement: association by data aggregation

Genes (8):
KCNE1, HRH1, KCNH2, CYP2C9, CYP2C19, CYP1A2, CYP2D6, CYP3A4

Gene set: HYDROXYZINE
A N-alkylpiperazine that is piperzine in which the nitrogens atoms are substituted by 2-(2-hydroxyethoxy)ethyl and (4-chlorophenyl)(phenyl)methyl groups respectively. (Chemical Entities of Biological Interest Ontology, CHEBI_5818)
Link: https://dgidb.org/results?searchType=drug&searchTerms=HYDROXYZINE
